Organism: Homo sapiens
Source: miEAA, GO Annotations mature

microRNAs (2):
hsa-miR-103a-3p, hsa-miR-107

microRNA set: cellular response to hydrogen peroxide (GO:0070301)
